MP_DECREASED_AUTOANTIBODY_LEVEL
Mus musculus, MSigDB 2026.2.Mm, Mammalian Phenotype Ontology

reduced level of antibodies to self-antigens present in the sera

Exact source: MP:0003726

Members (8):
- Cd19 (CD19 antigen)
- Tlr7 (toll-like receptor 7)
- Ifng (interferon gamma)
- Coro1a (coronin, actin binding protein 1A)
- Tlr8 (toll-like receptor 8)
- Icos (inducible T cell co-stimulator)
- Card19 (caspase recruitment domain family, member 19)
- Mertk (MER proto-oncogene tyrosine kinase)
